# NEUROD1 (neuronal differentiation 1)

Organism: Homo sapiens
Source: ChEA3 tissue library, skin
Content: genes co-expressed with the factor in samples of this tissue

Co-expressed genes (300):
KCNJ3, SIX3, CTD-2062F14.2, GDPGP1, DLX6, CRB1, SHOX, DPP6, BTBD9, KLLN, SLC25A48, ADRB1, ZNF688, RPS6KA6, PPIL6, BTBD7P1, RPS3AP46, HIF3A, CD47, RP4-569D19.5, PIGX, MMACHC, ZNF414, ABC7-42418200C9.1, RP11-451G4.2,
KCNJ15, RP11-154D6.2, AFMID, FAM110D, SYCP3, GBP1P1, AC083899.1, PARD6B, TNFSF13B, GCM1, ARHGAP44, RP5-928E24.4, ZNF333, RAB12, SYT12, GPLD1, LRRC4C, HNF1B, MYO3B, C16orf54, LRRC37A, ZNF66, CELF4, CD3G, HMGN1P14,
UBTFL9, NOVA1, SUZ12P1, MARVELD2, MIR9-1HG, ZNF578, RSRC1, CNR2, LLNLF-187D8.1, CSF2RA, RPS2P45, CDKL1, GPR35, SULT1A1, SLC26A4, SERAC1, PCDH17, PCNX2, CELF5, KIAA1210, CACNA1D, EMX2, DOK2, ELAVL3, MTHFD2P1,
CAMK2B, GJD2, EFR3B, RP11-113I24.1, RP11-93O17.2, TRIM72, HTATSF1P1, EYA1, RP11-628J14.1, SLITRK4, SCUBE1, PDE11A, SPATA4, RP11-44M6.3, MS4A10, ARID3A, GPR85, CFAP157, PDGFA, TMC5, PCDHB1, AC091493.1, LYPD4, PTGIR, AMER3,
RP5-994D16.11, RHD, PGBD4, IGHVIII-26-1, RP4-655C5.7, CTD-3216D2.4, RP11-413N13.1, IGHVIII-67-3, USP9YP16, RP11-468N14.8, RP11-529J17.5, IGHVII-67-1, REXO1L9P, RP11-76H14.5, CTD-2057D4.2, AC010518.3, RP11-1437A8.2, NMTRS-TGA3-1, RP11-395E19.5, AC005042.1, AC006499.9, AC008622.1, AC009121.1, AC011380.1, AC012363.1,
AC016734.1, AC018902.1, AC022210.1, AC026449.1, AC055866.1, AC063956.1, AC063956.2, AC069499.1, AC073130.2, AC104581.1, AC105009.1, AL138751.1, AL158839.1, AL162426.1, AL356135.1, AP001888.1, CH17-184J24.2, CH17-184J24.3, CH17-184J24.4, CH17-220P3.1, CH17-220P3.2, CH17-220P3.3, CR759815.1, CR847794.1, CT476828.15,
CT476828.7, CT476828.8, GU182339.6, GU182343.5, GU182351.11, GU182354.3, GU182354.5, GU182358.3, IGHD1-1, IGHD1-14, IGHD1-20, IGHD1-26, IGHD1-7, IGHD1OR15-1A, IGHD1OR15-1B, IGHD2-21, IGHD4-11, IGHD4-17, IGHD4-23, IGHD4-4, IGHD4OR15-4A, IGHD4OR15-4B, IGHD5-12, IGHD5-18, IGHD5-24,
IGHD5-5, IGHD5OR15-5A, IGHD5OR15-5B, IGHD6-13, IGHD6-19, IGHD6-25, IGHD6-6, IGHD7-27, IGHV1OR16-2, IGHVIII-22-2, REXO1L10P, RP1-66C13.2, RP11-145M9.2, RP11-147B8.3, RP11-157B13.10, RP11-23E10.5, RP11-324E6.8, RP11-32B5.4, RP11-483E23.12, RP11-536P16.11, RP6-166C19.17, RP6-166C19.18, RP6-166C19.20, RP6-166C19.23, SPDYE13,
TRBD1, TRDD1, TRDD2, TRDD3, USP9YP24, VN1R105P, WI2-1043J20.1, XXBAC-BCX105G6.11, RP11-586K12.5, TRIM60P10Y, IGHD3OR15-3A, IGHD3OR15-3B, RP11-726G23.8, ELOCP10, ELOCP34, ELOCP12, ELOCP6, RAB9AP5, DNAJC19P2, AL049872.1, RP11-598G2.1, AC008641.1, USP9YP33, GU182338.2, GU182352.6,
RP1-81D8.6, RP11-5K16.3, NUP210P2, AC006445.1, LL22NC03-102D1.16, AC010518.2, RP11-27G13.5, SLC25A1P2, IGHVIII-67-2, UBDP1, AC137675.1, RP11-373F14.1, TSPY16P, IGLV3-31, IGLVVII-41-1, IGLVI-42, WI2-2221J1.1, TSPY23P, KRT18P53, GU182353.5, GNG5P1, IGHVIII-25-1, RP11-536C10.22, RP11-147B8.2, AC017019.1,
USP9YP35, RP11-373F14.2, IGHVIII-5-1, GU182343.7, RP11-144A16.5, CH17-223I5.10, AC009892.2, XXBAC-B33L19.10, RP11-475F14.1, RP1-37N7.7, AC007967.2, AC126407.1, AC137527.2, AL135842.1, AC098784.1, CNKSR2, RP11-586K12.7, AC010154.2, RP4-608O15.4, CTC-281M20.3, RP11-284H12.1, RP11-317O24.3, RPS28P1, IGHVII-65-1, RP11-536C10.17,
RP11-856M7.7, RP11-269M20.2, MRPS18BP1, RP11-507A3.1, AC005176.3, LA16C-60G3.5, TRAPPC2P8, RP11-5C23.4, TSPY24P, YWHAEP2, PNPLA4P1, AL133475.1, USP9YP12, RP11-272G22.1, IGHVII-53-1, RP11-390C19.1, AC097463.2, KRTAP9-10P, RP11-483E23.10, CT476828.1, CT476828.10, CT476828.12, CT476828.13, CT476828.14, CT476828.16
